Organism: Danio rerio
Source: FishEnrichr library GO Biological Process 2018
Set type: genes annotated to a Gene Ontology biological process

Genes (42):
arfrp1, atg4a, atg4b, blzf1, exoc4, golga7, golga7ba, golga7bb, golph3, golph3l, nherf1a, nsfa, nsfb, ovol1a, rab31, rilpl1, rilpl2, si:dkey-102f14, si:dkey-27b3, sys1, zdhhc1, zdhhc12a, zdhhc12b, zdhhc14, zdhhc15a,
zdhhc15b, zdhhc18b, zdhhc2, zdhhc20a, zdhhc20b, zdhhc21, zdhhc22, zdhhc23a, zdhhc23b, zdhhc24, zdhhc3a, zdhhc3b, zdhhc4, zdhhc6, zdhhc7, zdhhc9, zgc:77880

Gene set: establishment of protein localization to membrane (GO:0090150)
